microRNA set: OPALIN
Species: Homo sapiens
Database: miEAA, miRTarBase mature

microRNAs (2):
hsa-miR-6769a-3p hsa-miR-186-3p
